Organism: Rattus norvegicus
Source: Gene Ontology annotations
Aspect: biological process
Evidence codes: IBA biological aspect of ancestor; IDA direct assay; IEA electronic annotation; ISO sequence orthology; ISS sequence or structural similarity

Genes annotated directly (4):
- Il18 (interleukin 18): involved in, ISO; ISS PMID:8766574
- Il18bp (interleukin 18 binding protein): involved in, IBA; IEA; ISO
- RT1-Db1 (RT1 class II, locus Db1): involved in, ISO
- Vegfa (vascular endothelial growth factor A): involved in, IDA PMID:15034080

Genes annotated directly: acts upstream of or within, ISO (4):
- Bcl3 (BCL3, transcription coactivator)
- Hras (HRas proto-oncogene, GTPase)
- Relb (RELB proto-oncogene, NF-kB subunit)
- Traf6 (TNF receptor associated factor 6)

Further genes annotated to more specific terms (15):
Cracr2a, Hmgb1, Il10, Il18r1, Il4, Lef1, Mtor, Nfkbiz, Sema4a, Spn, Stat1, Stat4, Stat6, Tbx21, Tmem98

GO term: T-helper 1 type immune response
An immune response which is associated with resistance to intracellular bacteria, fungi, and protozoa, and pathological conditions such as arthritis, and which is typically orchestrated by the production of particular cytokines by T-helper 1 cells, most notably interferon-gamma, IL-2, and lymphotoxin.
Identifier: GO:0042088
Synonyms: Th1 immune response
Parent terms: is a adaptive immune response based on somatic recombination of immune receptors built from immunoglobulin superfamily domains
Child terms with annotated genes: T-helper 1 cell differentiation (16)
